Organism: Homo sapiens
Source: Rat Genome Database disease ontology annotations
Evidence codes: EXP inferred from experiment; IAGP association of genotype and phenotype; IDA direct assay; ISS sequence or structural similarity

Genes annotated directly (3):
- DAG1 (dystroglycan 1): IDA PMID:15833425
- SGCA (sarcoglycan alpha): EXP from CTD; IAGP from ClinVar; IAGP from OMIM; 28 more | treatment, IDA PMID:17653106
- SGCG (sarcoglycan gamma): IAGP from ClinVar; IAGP from ClinVar PMID:25741868; IAGP from ClinVar PMID:28492532

Disease: autosomal recessive limb-girdle muscular dystrophy type 2D
An autosomal recessive limb-girdle muscular dystrophy that has material basis in homozygous or compound heterozygous mutation in the alpha-sarcoglycan gene (SGCA) on chromosome 17q.
Identifier: DOID:0110278
Synonyms: adhalinopathies; alpha-sarcoglycanopathies; alpha-sarcoglycanopathy; DMDA2; Duchenne-like autosomal recessive muscular dystrophy type 2; LGMD2D
Parent terms: is a cardiomyopathy; is a autosomal recessive limb-girdle muscular dystrophy; is a Respiration Disorders
